# ASH2L

Organism: Homo sapiens
Source: miEAA, miRTarBase mature

microRNAs (20):
hsa-miR-1-3p hsa-miR-1253 hsa-miR-125b-2-3p hsa-miR-371a-5p hsa-miR-371b-5p hsa-miR-372-5p hsa-miR-373-5p hsa-miR-449b-3p hsa-miR-4698 hsa-miR-4731-5p hsa-miR-5089-5p hsa-miR-5589-5p hsa-miR-580-3p hsa-miR-616-5p hsa-miR-619-5p hsa-miR-6506-5p hsa-miR-6770-5p hsa-miR-6807-5p hsa-miR-8063 hsa-miR-877-3p
